Organism: Homo sapiens
Source: Enrichr library Orphanet Augmented 2021
Set type: genes associated with a disease
Resource: http://www.orphadata.org/

Genes (101):
HCK, RGS18, FFAR2, DPEP2, SIGLEC10, VNN2, CLEC4D, CXCR2, CLEC1B, FCER1G, PRAM1, SIGLEC9, TLR8, AC079325, ZBP1, GPR141, LILRA6, MEFV, IL12RB1, NCF1B, LILRA5, P2RY13, FGR, MYO1F, SIGLEC14,
LILRA1, SIRPB1, FCGR2A, IGSF6, SIRPB2, PADI4, LILRB3, GAPT, SLC11A1, AC011380, SCIMP, NLRP12, SIGLEC5, AOAH, LILRB2, SNX20, PILRA, PROK2, LAT2, RNASE2, CD300E, LST1, FCGR3B, LILRB1, CXCR2P1,
TREM1, FPR2, ADGRE2, RASGRP4, ARL11, NCF1, LIPN, FCAR, TASL, CEACAM4, S100A12, MNDA, ADGRE3, CSF2RA, FGD2, PTAFR, FPR1, ITGAX, CD300LB, CLEC7A, PEAK3, SLC24A4, LILRA2, C5AR1, SIRPD,
NFAM1, CR1, AC018755, CXCR1, MCEMP1, LAIR1, TREML4, NCF1C, CLEC12A, CFP, C16orf54, APOBEC3A, CYTH4, CD300LF, SIGLEC7, C5AR2, LILRA3, HK3, FCN1, OR52K3P, CLEC4E, CSF3R, TSPAN16, CEACAM3, NLRP3,
LRRC25

Set: Sweet syndrome ORPHA:3243
